tetrahydrobiopterin biosynthetic process
Sus scrofa, Gene Ontology annotations

The chemical reactions and pathways resulting in the formation of tetrahydrobiopterin, the reduced form of biopterin (2-amino-4-hydroxy-6-(1,2-dihydroxypropyl)-pteridine). It functions as a hydroxylation coenzyme, e.g. in the conversion of phenylalanine to tyrosine.

Identifier: GO:0006729
Synonyms: 5,6,7,8-tetrahydrobiopterin biosynthetic process; tetrahydrobiopterin anabolism; tetrahydrobiopterin biosynthesis; tetrahydrobiopterin formation; tetrahydrobiopterin synthesis
Parent terms: is a diol biosynthetic process; is a pteridine-containing compound biosynthetic process; is a tetrahydrobiopterin metabolic process
Aspect: biological process
Evidence codes: IBA biological aspect of ancestor; IEA electronic annotation; ISS sequence or structural similarity

Genes annotated directly (4):
- PTS (6-pyruvoyltetrahydropterin synthase): involved in, IEA; IBA
- SPR (sepiapterin reductase): involved in, IEA; IBA
- GCH1 (GTP cyclohydrolase 1): involved in, IBA; IEA
- QDPR (quinoid dihydropteridine reductase): involved in, IBA; ISS

Genes annotated directly: involved in, IEA (4):
A0A8W4FDH0, DHFR, PCBD1, PCBD2
